StemCell_Shaughnessy05_51genes
Homo sapiens, GeneSigDB

Table la. Quartile 4 FDR 2.5% gene probe sets ? rank correlations with Iq21 amplification index  CKSIB and PC labeling index and adjusted P-values for associations with overall survival ^Correlation between each gene's log-scale expression and the CKSIB amplification index (N = 197  all patients with both GEP and FISH Iq21). Blank cells correspond to correlations with P >0.05.  *Correlation between each gene's log-scale expression and CKSIB log-scale expression (N =351  all patients with GEP). Rows with CKSIB |r| > =0.4 are formatted bold.  **Correlation between each gene's log-scale expression and the PCLI (N =305  46 patients are missing PCLI).  ***Multivariate proportional hazards regression of overall survival on extreme quartile expression (Ql or Q4) for each gene  adjusted for FISH 13 80%  cytogenetic abnormalities  B2M >4  CRP >4  ALB <3.5 and PCLI (N =277  74 patients are missing at least one measurement; see the supplemental methods for details).

Tissue: Stem Cell
Study organism: Human
Platform: affy_U133Plus2
Source paper: PMID 16188652, table1a1

Genes (50):
- ALDOA (aldolase, fructose-bisphosphate A)
- CHRM3 (cholinergic receptor muscarinic 3)
- ASPM (assembly factor for spindle microtubules)
- TAGLN2 (transgelin 2)
- LARS2 (leucyl-tRNA synthetase 2, mitochondrial)
- IFI16 (interferon gamma inducible protein 16)
- RUVBL1 (RuvB like AAA ATPase 1)
- CKS1B (CDC28 protein kinase regulatory subunit 1B)
- NOL11 (nucleolar protein 11)
- ILF3 (interleukin enhancer binding factor 3)
- NADK (NAD kinase)
- PDHA1 (pyruvate dehydrogenase E1 subunit alpha 1)
- CMSS1 (cms1 ribosomal small subunit homolog)
- AGO2 (argonaute RISC catalytic component 2)
- YWHAZ (tyrosine 3-monooxygenase/tryptophan 5-monooxygenase activation protein zeta)
- FABP5P11 (fatty acid binding protein 5 pseudogene 11)
- RAD18 (RAD18 E3 ubiquitin protein ligase)
- TRIP13 (thyroid hormone receptor interactor 13)
- ROBO1 (roundabout guidance receptor 1)
- SNX5 (sorting nexin 5)
- BIRC5 (baculoviral IAP repeat containing 5)
- EXOSC4 (exosome component 4)
- AIM2 (absent in melanoma 2)
- RAN (RAN, member RAS oncogene family)
- LGALS1 (galectin 1)
- RUMY3 (RUMY family member 3)
- TBCB (tubulin folding cofactor B)
- FASTKD4 (FASTK mitochondrial RNA regulator 4)
- UBE2I (ubiquitin conjugating enzyme E2 I)
- TMPO (thymopoietin)
- CCT2 (chaperonin containing TCP1 subunit 2)
- CENPW (centromere protein W)
- MTPAP (mitochondrial poly(A) polymerase)
- SLC19A1 (solute carrier family 19 member 1)
- TCOF1 (treacle ribosome biogenesis factor 1)
- PSMD4 (proteasome 26S subunit ubiquitin receptor, non-ATPase 4)
- WEE1 (WEE1 G2 checkpoint kinase)
- CBX3 (chromobox 3)
- RFC4 (replication factor C subunit 4)
- LAS1L (LAS1 like ribosome biogenesis factor)
- ENO1 (enolase 1)
- CPSF3 (cleavage and polyadenylation specific factor 3)
- PFN1 (profilin 1)
- KIF20B (kinesin family member 20B)
- SELENOI (selenoprotein I)
- KIF14 (kinesin family member 14)
- OPN3 (opsin 3)
- DSG2 (desmoglein 2)
- ZNF829 (zinc finger protein 829)
- AURKA (aurora kinase A)
